Kinase: FGFR2 (fibroblast growth factor receptor 2)
Species: Homo sapiens
Database: PTMsigDB
Category: kinase substrate sites from in vitro kinase-to-phosphosite screens

Substrates and sites (82):
- ACTR3 (actin related protein 3): Y16
- ADA (adenosine deaminase): Y249
- AIP (AHR interacting HSP90 co-chaperone): Y203
- ANP32A (acidic nuclear phosphoprotein 32 family member A): Y148
- ARHGAP12 (Rho GTPase activating protein 12): Y243
- BOP1 (BOP1 ribosomal biogenesis factor): Y122
- BRK1 (BRICK1 subunit of SCAR/WAVE actin nucleating complex): Y63
- CASC3 (CASC3 exon junction complex subunit): Y263
- CASP8 (caspase 8): Y439
- CAST (calpastatin): Y701
- CDK13 (cyclin dependent kinase 13): Y399
- CHERP (calcium homeostasis endoplasmic reticulum protein): Y903
- CLINT1 (clathrin interactor 1): Y293; Y159
- CLTC (clathrin heavy chain): Y1477
- DHX15 (DEAH-box helicase 15): Y13
- DNAJA1 (DnaJ heat shock protein family (Hsp40) member A1): Y7; Y8
- DSP (desmoplakin): Y56
- EEF1A2 (eukaryotic translation elongation factor 1 alpha 2): Y29
- EIF3C (eukaryotic translation initiation factor 3 subunit C): Y148
- EIF4B (eukaryotic translation initiation factor 4B): Y316
- EPRS1 (glutamyl-prolyl-tRNA synthetase 1): Y950
- FAM50B (family with sequence similarity 50 member B): Y53
- FDFT1 (farnesyl-diphosphate farnesyltransferase 1): Y177
- FH (fumarate hydratase): Y448
- FLNA (filamin A): Y1308
- GADD45GIP1 (GADD45G interacting protein 1): Y166
- H2BC13 (H2B clustered histone 13): Y38
- HNRNPLL (heterogeneous nuclear ribonucleoprotein L like): Y34
- HSP90AB1 (heat shock protein 90 alpha family class B member 1): Y484; Y485
- HSPH1 (heat shock protein family H (Hsp110) member 1): Y805
- HTATSF1 (HIV-1 Tat specific factor 1): Y650
- KATNB1 (katanin regulatory subunit B1): Y382
- KIF11 (kinesin family member 11): Y934
- KRI1 (KRI1 homolog): Y227
- LDHB (lactate dehydrogenase B): Y240
- LPP (LIM domain containing preferred translocation partner in lipoma): Y296; Y297
- LTV1 (LTV1 ribosome biogenesis factor): Y301
- MCM5 (minichromosome maintenance complex component 5): Y248
- MOB1B (MOB kinase activator 1B): Y26
- MOV10 (Mov10 RNA helicase): Y980
- MYO1E (myosin IE): Y971
- NAXE (NAD(P)HX epimerase): Y152
- NELFE (negative elongation factor complex member E): Y367
- NONO (non-POU domain containing octamer binding): Y176
- NUCKS1 (nuclear casein kinase and cyclin dependent kinase substrate 1): Y13; Y26
- P0DN76: Y4
- PABPC1 (poly(A) binding protein cytoplasmic 1): Y291; Y297
- PAWR (pro-apoptotic WT1 regulator): Y177
- PDCD6IP (programmed cell death 6 interacting protein): Y319; Y223
- PGAM1 (phosphoglycerate mutase 1): Y92
- PGRMC1 (progesterone receptor membrane component 1): Y180
- POLR2I (RNA polymerase II subunit I): Y111
- PPP1R2 (protein phosphatase 1 regulatory inhibitor subunit 2): Y148
- PPP5C (protein phosphatase 5 catalytic subunit): Y119
- PRRC2C (proline rich coiled-coil 2C): Y164
- PSMC1 (proteasome 26S subunit, ATPase 1): Y439
- RANBP3 (RAN binding protein 3): Y47
- RBM17 (RNA binding motif protein 17): Y194
- RBM22 (RNA binding motif protein 22): Y67
- RBM3 (RNA binding motif protein 3): Y117; Y118
- RBM4 (RNA binding motif protein 4): Y37
- RHOA (ras homolog family member A): Y34
- RNPS1 (RNA binding protein with serine rich domain 1): Y168
- RO60 (Ro60, Y RNA binding protein): Y23
- ROBO1 (roundabout guidance receptor 1): Y1014
- RPL13A (ribosomal protein L13a): Y71
- RPL30 (ribosomal protein L30): Y74
- RPL7 (ribosomal protein L7): Y139
- RPLP0 (ribosomal protein lateral stalk subunit P0): Y24
- SCAMP3 (secretory carrier membrane protein 3): Y35
- SCRIB (scribble planar cell polarity protein): Y1360
- SDAD1 (SDA1 domain containing 1): Y483
- SDC1 (syndecan 1): Y299; Y309
- SF3B2 (splicing factor 3b subunit 2): Y371
- SLC7A6OS (solute carrier family 7 member 6 opposite strand): Y300
- SNRNP70 (small nuclear ribonucleoprotein U1 subunit 70): Y146
- SRRM2 (serine/arginine repetitive matrix 2): Y2693
- SUGT1 (SGT1 assembly cochaperone of MIS12 kinetochore complex): Y245
- SVIL (supervillin): Y550
- TJP1 (tight junction protein 1): Y1111
- UPF3B (UPF3B regulator of nonsense mediated mRNA decay): Y117
- USO1 (USO1 vesicle transport factor): Y655
